thrombophilia
Danio rerio, Alliance of Genome Resources disease annotations

A blood coagulation disease that is characterized by an increased tendency to form clots.

Identifier: DOID:2452
Synonyms: hypercoagulabilities; hypercoagulability; hypercoagulability state; thrombophilias
Parent terms: is a blood coagulation disease
Child terms with annotated genes: X-linked thrombophilia due to factor IX defect (2); heparin cofactor II deficiency (1); thrombophilia due to activated protein C resistance (2); thrombophilia due to thrombin defect (5); thrombophilia due to thrombomodulin defect (1); thrombotic thrombocytopenic purpura (10); disseminated intravascular coagulation (16); prothrombin deficiency (3); protein S deficiency (2); antithrombin III deficiency (1); protein C deficiency (2)
Evidence codes: IEA electronic annotation

Associated genes (13):
- im:7151449 (im:7151449): marker via orthology, IEA based on CD46 (Hsa)
- thbd (thrombomodulin): implicated via orthology, IEA based on Thbd (Mmu)
- plg (plasminogen): implicated via orthology, IEA based on PLG (Hsa)
- fga (fibrinogen alpha chain): implicated via orthology, IEA based on FGA (Hsa)
- zgc:123107 (zgc:123107): implicated via orthology, IEA based on HLA-DQA1 (Hsa)
- f8 (coagulation factor VIII, procoagulant component): implicated via orthology, IEA based on F8 (Hsa)
- mhc2daa (major histocompatibility complex class II DAA gene): implicated via orthology, IEA based on HLA-DQA1 (Hsa)
- serpina10b (serpin peptidase inhibitor, clade A (alpha-1 antiproteinase, antitrypsin), member 10b): implicated via orthology, IEA based on SERPINA10 (Hsa)
- si:busm1-194e12.8 (si:busm1-194e12.8): implicated via orthology, IEA based on HLA-DQA1 (Hsa)
- mhc2dga (major histocompatibility complex class II DGA gene): implicated via orthology, IEA based on HLA-DQA1 (Hsa)
- serpina10a (serpin peptidase inhibitor, clade A (alpha-1 antiproteinase, antitrypsin), member 10a): implicated via orthology, IEA based on SERPINA10 (Hsa)
- proca (protein C (inactivator of coagulation factors Va and VIIIa), a): implicated via orthology, IEA based on PROC (Hsa)
- mthfr (methylenetetrahydrofolate reductase (NAD(P)H)): implicated via orthology, IEA based on MTHFR (Hsa)

Further genes annotated to more specific terms (29):
adamts13, cd36, f13a1a.1, f13a1b, f2, f3a, f3b, f5, f7, f7i, f9a, f9b, habp2, il10, il6, mhc2d8.45b1, mhc2dab, mhc2dbb, mhc2dcb, mhc2dgb, plat, pros1, serpinc1, serpind1, serpine1,
tfpia, tnfa, tnfb, vwf
